# hsa-miR-1250

Organism: Homo sapiens
Source: Harmonizome dataset TargetScan Predicted Nonconserved microRNA Targets
Set type: microRNA
Association: target gene-microRNA associations predicted using nonconserved miRNA seed sequences
Measurement: association by computational motif search

microRNA 1250. microRNAs (miRNAs) are short (20-24 nt) non-coding RNAs that are involved in post-transcriptional regulation of gene expression in multicellular organisms by affecting both the stability and translation of mRNAs. miRNAs are transcribed by RNA polymerase II as part of capped and polyadenylated primary transcripts (pri-miRNAs) that can be either protein-coding or non-coding. The primary transcript is cleaved by the Drosha ribonuclease III enzyme to produce an approximately 70-nt stem-loop precursor miRNA (pre-miRNA), which is further cleaved by the cytoplasmic Dicer ribonuclease to generate the mature miRNA and antisense miRNA star (miRNA*) products. The mature miRNA is incorporated into a RNA-induced silencing complex (RISC), which recognizes target mRNAs through imperfect base pairing with the miRNA and most commonly results in translational inhibition or destabilization of the target mRNA. The RefSeq represents the predicted microRNA stem-loop. [provided by RefSeq, Sep 2009] (NCBI Entrez Gene Database, 100302229)

Genes (80):
SLC35F1, MANBA, TCP11L1, CLN5, FBXL7, ADRA2C, PDCD2, SLC17A2, RNF213, NR1I2, ANKFY1, LMBR1, IQCE, DENND5A, GAREM2, VCAN, CD300LG, CAMSAP1, LRRC38, ADAMTS18, LGI4, PKNOX2, ZNF775, MESP1, RHPN1,
AIFM1, CPLANE2, PLEKHM2, TRAF4, BORCS8, GATA4, CNGA2, DOK4, SLTM, PML, SLC25A48, PPIE, LOXL3, MTUS2, CCDC93, MAN2B2, SORL1, IPO11, KCNG1, ANKLE2, SLC18A3, ZDBF2, CMPK1, TMEM120B, TNFRSF8,
ADD2, WDR1, STAMBPL1, STAM, C16orf46, ACACB, FGFR3, SS18, NUP58, HOXC6, TP53AIP1, SGPP1, KBTBD11, MIDN, SCRN3, B3GNT7, KLK2, MBD2, PTPRO, KIAA1549, FGF13, LRP10, KLF8, TPD52, DDX28,
MIR205HG, C19orf44, ANKRD28, WARS1, STXBP4

Link: http://www.targetscan.org/cgi-bin/targetscan/vert_70/targetscan.cgi?mirg=hsa-miR-1250
